# purine nucleotide binding

Organism: Aspergillus nidulans FGSC A4
Source: Gene Ontology annotations
Aspect: molecular function
Further genes annotated only to more specific terms: 700
Evidence codes: IEA electronic annotation

Binding to a purine nucleotide, a compound consisting of a purine nucleoside esterified with (ortho)phosphate.

Genes annotated directly (1):
- acuF (phosphoenolpyruvate carboxykinase PCK1): enables, IEA

Identifier: GO:0017076
Parent terms: is a nucleotide binding
Child terms with annotated genes: guanyl nucleotide binding (97); adenyl nucleotide binding (606); purine ribonucleotide binding (612)
